Organism: Homo sapiens
Source: Harmonizome dataset COMPARTMENTS Curated Protein Localization Evidence Scores
Set type: cellular component
Association: protein-cellular component associations by integrating evidence from manual literature curation
Measurement: association by literature curation

Genes (9):
- SIRT2 (sirtuin 2)
- EPB41L3 (erythrocyte membrane protein band 4.1 like 3)
- KCNA2 (potassium voltage-gated channel subfamily A member 2)
- KCNA1 (potassium voltage-gated channel subfamily A member 1)
- DLG4 (discs large MAGUK scaffold protein 4)
- CNTN2 (contactin 2)
- CNTNAP2 (contactin associated protein 2)
- KCNAB2 (potassium voltage-gated channel subfamily A regulatory beta subunit 2)
- DLG2 (discs large MAGUK scaffold protein 2)

Set: juxtaparanode region of axon
A region of an axon near a node of Ranvier that is between the paranode and internode regions. (Gene Ontology, GO_0044224)
